mitotic chromosome condensation
Homo sapiens, Harmonizome dataset GO Biological Process Annotations 2025

The cell cycle process in which chromatin structure is compacted prior to and during mitosis in eukaryotic cells. (Gene Ontology, GO_0007076)

Link: http://amigo.geneontology.org/amigo/term/GO:0007076
Set type: biological process
Association: gene-biological process associations from curated gene annotations
Measurement: association by literature curation

Genes (17):
AKAP8L CDCA5 CHMP1A H2BW1 KMT5A NCAPD2 NCAPD3 NCAPG NCAPH NCAPH2 NUSAP1 PHF13 PLK1 RAB33B SMC4 TENT4A TTR
